Guide to Pharmacology Chemical Ligands of Receptors
Organism: Homo sapiens
Source: Harmonizome
Chemical ligand-receptor interactions curated by experts

## rilonacept
Genes: IL1B

## proglumide
Genes: CCKAR

## joro toxin
Genes: GRIA1, GRIA3, GRIA4

## GABA
Genes: GABBR1

## ketoprofen
An oxo monocarboxylic acid that consists of propionic acid substituted by a 3-benzoylphenyl group at position 2. (Chemical Entities of Biological Interest Ontology, CHEBI_6128)
Genes: PTGS1, PTGS2, SLC5A8

## promethazine
A tertiary amine that is a substituted phenothiazine in which the ring nitrogen at position 10 is attached to C-3 of an N,N-dimethylpropan-2-amine moiety. (Chemical Entities of Biological Interest Ontology, CHEBI_8461)
Genes: HRH1

## bortezomib
Genes: PSMB5

## 8S-HETE
A HETE having an (8S)-hydroxy group and (5Z)-, (9E)-, (11Z)- and (14Z)-double bonds. (Chemical Entities of Biological Interest Ontology, CHEBI_34486)
Genes: PPARA

## propafenone
An aromatic ketone that is 3-(propylamino)propane-1,2-diol in which the hydrogen of the primary hydroxy group is replaced by a 2-(3-phenylpropanoyl)phenyl group. It is a class 1C antiarrhythmic drug with local anesthetic effects, and is used as the hydrochloride salt in the management of supraventricular and ventricular arrhythmias. (Chemical Entities of Biological Interest Ontology, CHEBI_63619)
Genes: ADRB1, ADRB2, KCNA5

## chenodeoxycholic acid
A dihydroxy-5beta-cholanic acid that is (5beta)-cholan-24-oic acid substituted by hydroxy groups at positions 3 and 7 respectively. (Chemical Entities of Biological Interest Ontology, CHEBI_16755)
Genes: FPR1, GPBAR1, NR1H4

## alogliptin
A piperidine that is 3-methyl-2,4-dioxo-3,4-dihydropyrimidine carrying additional 2-cyanobenzyl and 3-aminopiperidin-1-yl groups at positions 1 and 2 respectively (the R-enantiomer). Used in the form of its benzoate salt for treatment of type 2 diabetes. (Chemical Entities of Biological Interest Ontology, CHEBI_72323)
Genes: DPP4

## methylphenidate
A racemate comprising equimolar amounts of the two threo isomers of methyl phenyl(piperidin-2-yl)acetate. A central stimulant and indirect-acting sympathomimetic, is used (generally as the hydrochloride salt) in the treatment of hyperactivity disorders in children and for the treatment of narcolepsy. (Chemical Entities of Biological Interest Ontology, CHEBI_6887)
Genes: SLC6A2, SLC6A3

## MRS1062
Genes: ADORA1

## 5-hydroxy-L-tryptophan
The L-enantiomer of 5-hydroxytryptophan. (Chemical Entities of Biological Interest Ontology, CHEBI_17780)
Genes: SLC36A1, SLC36A2

## finasteride
An aza-steroid that is a synthetic drug for the treatment of benign prostatic hyperplasia. (Chemical Entities of Biological Interest Ontology, CHEBI_5062)
Genes: SRD5A2

## compound 11s [PMID:19433355]
Genes: GRM1

## nadolol
Nadolol is a diastereoisomeric mixture consisting of equimolar amounts of the four possible 2,3-cis-isomers of 5-[3-(tert-butylamino)-2-hydroxypropoxy]-1,2,3,4-tetrahydronaphthalene-2,3-diol. (Chemical Entities of Biological Interest Ontology, CHEBI_7444)
Genes: ADRB1, ADRB2, ADRB3

## SDZ SER-082
Genes: HTR2A, HTR2B, HTR2C

## S24014
Genes: MTNR1A, MTNR1B

## S-15535
Genes: HTR1A

## (+)-SCH-23390
A benzazepine that is 2,3,4,5-tetrahydro-3-benzazepine bearing a phenyl substituent at position 1, a methyl substituent at position 3, a chloro substituent at position 7 and a hydroxy substituent at position 8. (Chemical Entities of Biological Interest Ontology, CHEBI_73297)
Genes: DRD2

## ethanol
A primary alcohol that is ethane in which one of the hydrogens is substituted by a hydroxy group. (Chemical Entities of Biological Interest Ontology, CHEBI_16236)
Genes: KCNJ3, KCNJ5

## SC-41930
Genes: LTB4R

## compound 18a [PMID:22901672]
Genes: P2RY6

## L-citrulline
The L-enantiomer of citrulline. (Chemical Entities of Biological Interest Ontology, CHEBI_16349)
Genes: GPRC6A

## diflorasone diacetate
The 17,21-diacetate derivative of diflorasone. It is used topically for its anti-inflammatory and antipruritic properties in the treatment of various skin disorders. (Chemical Entities of Biological Interest Ontology, CHEBI_31483)
Genes: NR3C1

## cocaine
A tropane alkaloid obtained from leaves of the South American shrub Erythroxylon coca. (Chemical Entities of Biological Interest Ontology, CHEBI_27958)
Genes: SLC6A3

## MS05
Genes: MC1R

## erythromycin-A
An erythromycin that consists of erythronolide A having 2,6-dideoxy-3-C-methyl-3-O-methyl-alpha-L-ribo-hexopyranosyl and 3,4,6-trideoxy-3-(dimethylamino)-beta-D-xylo-hexopyranosyl residues attahced at positions 4 and 6 respectively. (Chemical Entities of Biological Interest Ontology, CHEBI_42355)
Genes: MLNR

## 6-iodo-nordihydrocapsaicin
Genes: TRPV1

